Transcription factor: LCOR (ligand dependent nuclear receptor corepressor)
Species: Homo sapiens
Database: ChEA3 tissue library, skin
Content: genes co-expressed with the factor in samples of this tissue

Co-expressed genes (300):
RICTOR, HAPSTR1, FRYL, PHC3, GPATCH2L, SMAD2, RGPD5, FAM47E, TAOK1, ELK4, CHD2, RC3H1, ZNF621, SERPINA10, HELZ, ALG10B, DGKH, ZNF562, POC1B, MKLN1, GALR1, AGO3, DST, VCPIP1, SCAF11,
IBTK, ZNF8, CDKL5, SMG1, NF1, AFG2A, ZNF506, AVL9, GADL1, MED13, ZNG1A, DNAJB14, INO80D, MPV17L, ANKRD12, XIAP, ZNF587, TOR1AIP2, NIBAN3, RP11-646I6.3, ARK2N, YAF2, ZNF451, RO60, OLA1P3,
HELB, EPC1, CTD-2554C21.2, ATXN1, CYB5R4, RP11-484L7.2, SLC4A7, NFAT5, STAM2, PPP6R3, EML6, ANKRD50, BRWD1, MDM4, ZBTB37, FSD1L, ERBIN, NKTR, GOSR1, BOD1L1, TMEM33, POLK, KMT2A, ZNF674, PARGP1,
AC008072.1, UBN2, ATXN7, RP11-453N18.1, TMEM161B, SLF2, TIGD1, EYS, KMT2C, DMTF1, VPS13A, ZNF844, CNKSR3, TNRC6B, POU5F2, MBNL1, ZNF765, CHD9, RDH16, DNTTIP2, SLC60A2, CCDC125, GOLGA2P5, AAK1, CENPC,
ZNF207, CEP43, DBT, SLC35A3, RNF115, L2HGDH, MTO1, PPIP5K2, RP11-437B10.1, KCNB1, PFN1P2, REL, NHLRC2, VMP1, AP4S1, ALG11, PDHA1P1, ZNF776, KANSL1, BAZ2B, TANC2, ZNF264, IGFL4, NSD3, RP11-153M7.3,
ZNG1B, ZNF442, DENND6A, RP11-252A24.2, PSME4, ZNF519, USF3, LHFPL5, PRRC2C, MON2, ASH1L, SBNO1, STK4, BRAF, METTL21AP1, MBD5, GTPBP10, UGT1A1, DENND1B, C4BPB, ACBD7, GCSAML, LNPEP, MTX3, BMS1P2,
ZNF83, N4BP2L2, LPP, ZNF644, CEP350, DCAF16, PARP15, SLC38A2, RP11-9J18.1, INTS6, ICE2, RUFY2, PDE6A, SSH2, ZNF780B, USP8, PCDHA4, GLIPR1L2, OGA, TRPM7, CBLB, ZNF430, NEK1, ELF2, ZNF654,
RBM39, CDK6, ACOT11, SLC2A5, RSF1, RP11-124L9.2, ACSM2A, GNAI3, NIPBL, GPBP1, ATR, TOGARAM2, KATNAL2, CTCFL, FBXL20, NAA25, ERCC6L2, LRRTM2, FMO5, CFLAR, CLOCK, MLLT10, CHD1, NGLY1, HERC2P5,
LRCH3, WRN, CPEB4, NAIP, DPP8, ZNF891, TOGARAM1, SCAND2P, RPS6KB1, ELMO1, RP11-315D13.1, CPLANE1, MGA, ANKRD17, TENT2, PUS10, KLRD1, IYD, STX17, ORC4, DGKE, ALG9, SMC5, FRS2, LRRC37A2,
STK17B, BMS1P1, THAP6, GPCPD1, MYORG, LATS1, GAPVD1, TET2, RC3H2, ZNF611, ACAP2, HERC2P8, CEP95, INTS2, LTN1, TMEM192, COBLL1, ZBTB20, BIRC6, ZNF383, NUFIP2, SMC6, PTBP3, TAS2R30, RAPGEF6,
GEN1, ITCH, FNIP1, CEP192, AKAP9, TEX9, THOC2, NOTCH2NLA, PUS7L, OPHN1, NFKBIZ, HERC4, RAB21, PTBP2, TUT4, MCM9, ZBED6, CEP85L, RP4-814D15.1, GOLGA4, ETF1P2, TTC14, AC024560.3, ZNF382, RSRC2,
UGGT2, ZNF7, MYO9A, AFF4, ZNF37A, CYP3A5, MYSM1, FRA10AC1, SSTR2, PDE12, PTGR2, ATRX, DICER1, RNF125, ZNF326, APOL4, RGPD8, C12orf76, PRR14L, RP11-613F22.6, RPS6KA5, NPAP1, PDZD8, ZNF791, AEBP2
